MUC5AC (Homo sapiens): relations recorded in curated interaction databases

MUC5AC interacts with AGR2 (BioGRID) [PMID 31436131]; CST4 (IntAct/BioGRID) [PMID 27173435]; FKBP14 (BioGRID) [PMID 33961781]; FNDC5 (BioGRID) [PMID 33961781]; GALNT12 (BioGRID) [PMID 12135769]; GALNT14 (BioGRID) [PMID 12507512]; GAN (BioGRID) [PMID 26460568]; GNG8 (BioGRID) [PMID 33961781]; GSK3B (BioGRID) [PMID 30824926]; HBM (IntAct/BioGRID) [PMID 28514442, 33961781]; IGHA2 (IntAct) [PMID 27173435]; INSR (IntAct/BioGRID) [PMID 35384245]; ITGB4 (BioGRID) [PMID 26751774]; KLK10 (BioGRID) [PMID 33961781]; MYC (IntAct) [PMID 21150319]; PLEKHA4 (BioGRID) [PMID 31091453]; PPIB (BioGRID) [PMID 27173435]; RAF1 (BioGRID) [PMID 36244648]; RASL11B (BioGRID) [PMID 33961781]; RIBC1 (BioGRID) [PMID 33961781]; SLC5A1 (BioGRID) [PMID 33961781]; TWF1 (BioGRID) [PMID 33961781].